RFC2
Homo sapiens, miEAA, miRTarBase mature

microRNAs (81):
hsa-miR-1976, hsa-miR-4768-3p, hsa-miR-377-5p, hsa-let-7f-5p, hsa-miR-5571-5p, hsa-miR-6765-5p, hsa-miR-98-5p, hsa-miR-6747-3p, hsa-miR-6829-3p, hsa-miR-1225-3p, hsa-let-7b-5p, hsa-miR-660-3p, hsa-miR-4266, hsa-miR-106a-3p, hsa-miR-512-5p, hsa-miR-6791-3p, hsa-miR-593-5p, hsa-let-7e-5p, hsa-miR-619-5p, hsa-miR-196a-5p, hsa-miR-301b-3p, hsa-miR-23b-5p, hsa-miR-3188, hsa-miR-3666, hsa-let-7i-5p,
hsa-miR-4430, hsa-miR-4779, hsa-miR-454-3p, hsa-miR-6500-3p, hsa-miR-5197-5p, hsa-miR-665, hsa-miR-3152-5p, hsa-miR-1233-3p, hsa-miR-4478, hsa-miR-3975, hsa-miR-149-5p, hsa-miR-1200, hsa-miR-4722-3p, hsa-miR-498-5p, hsa-miR-4279, hsa-miR-767-5p, hsa-miR-4500, hsa-let-7c-5p, hsa-miR-544b, hsa-miR-130a-3p, hsa-miR-6807-5p, hsa-miR-3652, hsa-miR-183-5p, hsa-let-7d-5p, hsa-miR-7162-3p,
hsa-miR-3929, hsa-miR-6727-3p, hsa-miR-4458, hsa-miR-6869-5p, hsa-miR-6506-5p, hsa-miR-301a-3p, hsa-miR-4324, hsa-miR-3664-3p, hsa-miR-122-5p, hsa-miR-1-3p, hsa-miR-3614-5p, hsa-miR-485-5p, hsa-let-7a-5p, hsa-miR-202-3p, hsa-miR-6884-5p, hsa-miR-23a-5p, hsa-miR-6086, hsa-miR-2467-5p, hsa-let-7g-5p, hsa-miR-6894-5p, hsa-miR-1304-5p, hsa-miR-510-5p, hsa-miR-130b-3p, hsa-miR-4433a-3p, hsa-miR-4695-5p,
hsa-miR-3135b, hsa-miR-4999-3p, hsa-miR-7160-5p, hsa-miR-4295, hsa-miR-504-3p, hsa-miR-6836-3p
